Transcription factor: pnt (pointed)
Species: Drosophila melanogaster
Database: TFLink, small- and large-scale evidence

Targets (23):
aop, ara, ato, caup, CG1888, CG5611, CG8079, dap, Dpit47, eIF2Bbeta, Gprk2, hh, HmgZ, Hrd3, lbe, mRpL41, Mtl, PNPase, pros, PTPMT1, RpS3A, sv, Ugalt
